WRKY14 binding targets
Arabidopsis thaliana, Plant Cistrome DAP-seq (O'Malley et al. 2016)

Family: WRKY
Product: WRKY DNA-binding protein 14
GEO sample: GSM1925683
Assay: DAP-seq on PCR-amplified, unmethylated leaf genomic DNA
Peaks: 8726
Target rule: peak summit from 1,000 bp upstream to 200 bp downstream of the gene start

Genes with a peak near their start (3166):
CLE6, AT2G36260, AT1G18335, OBE1, AT1G17610, AP3, AT3G01920, AT5G41170, AT1G14550, AT3G17150, AT5G44920, AT3G62220, AT1G11925, WAKL6, VSR6, ARF1, SYN1, AT3G50180, AT5G35930, PRA1.A3, SDH2-3, AT1G67820, NOXY2, AT3G53080, AT4G26880,
AT1G55700, AT2G35830, AT3G53810, AT1G56460, LHT7, UGT72B3, GLY3, AT3G01513, MYB41, PSY1R, AT2G23530, AT4G22470, AT3G07195, AT4G27745, AT2G26970, AT2G37680, AT4G35270, AT3G29431, ALG10, SYP73, BETAG4, AT3G60540, AT4G24644, AT4G03965, AT3G61010,
AT3G51350, AT3G04180, AT1G02810, PAO3, AT5G48657, ENODL9, AT4G24290, AT1G17270, AT1G74290, AT1G15450, AT1G54890, AT2G34400, AT1G11160, AT1G12211, AMY2, SCL13, AT5G11880, AT2G27590, EM1, AT5G56369, PSBW, AT5G16870, AT1G31390, AT1G61750, AT5G67020,
AT4G22530, emb1513, AT1G55830, AT3G05390, AT2G38823, AT1G01115, HRD, AT3G55790, PEP7, AT4G04315, AT4G30020, SRF2, AT3G18250, EP3, AT2G46620, COS1, SKdZeta, HB26, AT1G49032, AT4G30640, AT1G77290, AT5G02680, AT5G04840, AT4G12280, AT1G61475,
IQD18, AT5G05310, AT2G35810, AT2G31800, AT2G32090, AT2G39500, AGD4, AT2G33585, AT5G28320, CAM9, AT3G19610, OEP7, AT4G18000, AT4G26480, AT2G41945, TPP, AT1G49800, AT3G43890, AT1G72200, ADS2, AT4G36510, AT4G34150, AT5G02530, AT1G72950, AT4G26550,
AT4G29490, AT2G44760, AT2G43890, AT1G72120, RPM1, BAM7, AT5G35732, ATPMEPCRC, AT1G15410, AT3G59320, AT3G48640, AT2G33930, IDL3, AT1G29740, EML1, AT1G30755, AT3G20160, CAD6, AT3G04590, AT3G53600, AT4G26940, AT5G03905, SEF, AT5G67220, AT1G10900,
MKS1, ACD6, CARA, AT2G45850, AT5G03320, AT1G48510, AT3G29000, LSM3A, AT1G69030, TOPP8, AT3G56030, AT1G01980, AT4G25920, POLA2, ENP, TEJ, RPT2a, AT3G18350, AT2G39040, ARFA1E, AT2G45360, AT1G21560, SOG1, PGLP2, AT1G78860,
AT2G43450, AT1G21928, AT1G49020, AT5G44660, WAKL2, AT5G49555, AT3G21960, PEX11D, AT2G46493, AT1G03590, CCX4, AT5G64541, AT5G63195, LAG13, AT4G16162, RBK2, CLE14, AT1G56300, AT3G50550, AT3G13525, AAT1, WRKY33, AT1G65850, AT3G03700, HVA22J,
GL22, AT5G25640, AME3, RGXT2, CRK38, AT4G01740, AT1G05675, AT5G03495, CRK6, AT5G51830, SIB2, AT1G10190, AT4G31875, PUP8, MAF5, AT4G36960, RNR1, ATECP31, AT2G22942, AT2G22230, AT2G25250, AT5G28000, GSTU8, AT2G37440, AT1G14010,
AT1G21280, AT1G76970, AT5G26180, AT4G39820, AT1G07200, KTI1, SD2-5, AT5G25820, AT1G22040, AT3G52710, ATCS, AT5G40595, AT1G71740, AT5G60010, AT4G16800, AT4G36197, AT1G06790, AT2G29220, HBP1, XTH12, AT2G01790, AT1G30660, AT4G14280, FDM1, BIK1,
AT4G28160, SPI, AT4G34170, ACLA-1, AT1G78850, AT1G10490, FRS4, CYP81D3, AT5G25470, AT3G15120, AT1G54445, ASPG1, AT3G29033, AT5G66480, AT1G15400, AT1G55928, AT3G25950, AT1G11370, AT5G51340, AT5G23520, AT5G39580, AT4G09770, AT2G14878, AT3G02250, NHO1,
AT5G15870, AT2G28200, CYP83A1, AT1G19715, AT1G62270, AT3G09030, ENT4, MLO15, ABCG37, AT2G24130, MYB107, RALFL30, AT3G45525, RAV2, NodGS, AT2G20110, LCR24, SYP32, AT3G49400, ACS, AT5G10504, PPX2, AT1G36970, AT1G61470, AT5G49920,
AT5G55350, AT2G46150, SETH2, AT1G63860, AT1G16100, RCD1, ALD1, AT5G58720, AT5G38950, AT1G67035, AT1G74220, AT5G27730, AT3G01400, AT1G13609, ATM1, AT1G28880, RHM1, AT5G22840, AT2G20830, AT5G59990, AT1G64850, AT5G32440, AT3G18620, AT5G38212, AT2G30984,
AT1G08310, AT1G55440, AT3G54530, PA200, TOM22-I, AT4G27120, AT1G72640, IDD1, AT2G01020, AT1G77815, AT5MAT, AT4G11550, NAC001, AT3G45410, COPT6, AT3G10195, U12, AT5G16210, AT1G66080, AT3G60780, AT1G26270, CRCK1, AT4G01735, AT1G28940, AT4G13550,
AT1G26390, AT2G39640, AT2G36210, TRM3, AT3G09930, GATA14, AT5G01350, AT5G41670, AT5G11250, PAP14, AT2G04500, AT1G17850, AT2G47630, PI4K GAMMA 4, AT5G07040, SAG24, Pol{lambda}, AT4G08460, AT1G28750, LEA3, AT5G02060, AT1G03030, MLO2, TAS1C, AT3G04250,
NSL1, GAUT7, AT2G24300, CHIA, AT1G72870, AT1G18485, SAC3B, AT1G13550, AT1G24148, TAP46, AT5G62770, PUB17, AT3G06890, PHB3, SK32, IQD23, UGT71C5, AT1G07310, RDUF1, AT4G12840, VAD1, SEC14, AT3G12910, AT1G51270, AT5G10150,
AT4G23460, AT3G46850, AT3G07030, CYT1, AT4G16510, AT4G01925, RLP2, AT4G27850, AT5G38900, AT1G09220, AT5G60280, AT1G27170, AT1G69350, OLI2, DIN2, AT3G04980, FBW2, LCR9, AT4G09110, AT2G44090, AT3G07510, MSRA5, AT5G54700, AT5G39850, AT1G09370,
iPGAM2, NiaP, AT3G06920, AT1G22550, AT3G11395, AT1G61480, AT5G25920, AT5G48605, RPB5E, AT5G61660, AT3G16940, CRK13, AT5G39581, AT3G09960, QSOX1, AT5G65495, AT3G49200, AT1G68945, AT2G39420, AT3G55780, FH4, AT1G64830, AT4G16180, AT2G30730, MYB4R1,
AT5G19700, AT1G18382, ARFD1B, AT1G29670, GPX7, AT3G57640, AT4G11630, AT3G02790, AT3G21940, WRKY19, AT2G38550, KU80, AT5G25440, AT4G10930, FKF1, RDH2, AT4G09784, DIN10, AT5G08460, AT1G65500, AT1G55270, HO3, HEME1, AT5G23340, 3BETAHSD/D1,
AT1G01990, AT4G23970, AT4G27700, FLA14, SP1L3, AT4G00955, AT3G62080, AHP5, RSH4, SUVH4, AT1G78830, AT5G02890, ANL2, PP2-B2, AT2G30180, MED6, AT4G15070, PRX52, AT3G11420, AT2G29070, CRK3, AT2G25355, ORP3C, AT3G21338, AT3G57460,
LBD26, AT2G47680, BSK1, SULTR1;2, PSK6, AT4G27980, SYP121, AT2G44220, AGP6, AT5G24070, AT1G51250, RALFL18, AT3G27630, CRK15, OTP80, CXE20, AT5G41675, AT3G59310, AT1G53350, AT4G10220, AT1G30540, GSTF7, AT1G28710, AT4G11610, ATAUX2-11,
AT3G60290, AT2G19130, AT1G22330, CRK37, CNGC3, AT5G59680, AT3G55840, AT5G56770, AT1G16270, AT5G14230, AT2G39580, CAT8, AT4G18465, SLP1, AT4G15670, LCD, AT5G57960, AT2G31345, AT1G29980, SK1, CYCB2;4, AT2G12461, AT1G68180, AT1G26930, AT4G08450,
AT3G46690, AT2G25410, AT1G30020, AT4G15050, AT3G57750, AT1G49000, AT1G72110, RABH1e, AT4G38060, BAP2, SERPIN1, AT4G16710, PES2, AT5G18370, LCV3, AT1G20380, LACS4, AT5G37240, PP2-B6, AT4G32390, AT3G48410, LUL4, AT1G53366, AT1G33900, ZAR1,
AT5G38990, AT5G16810, AT4G36430, AT5G10695, CYCA2;3, AT1G21670, AT1G65483, AT1G68140, AT1G30550, AT3G03845, NdhS, LSF1, SCRL20, AT1G61910, WRKY11, EIF4B1, AT5G58610, AT2G20320, AT1G13750, AT1G18940, MPK6, AT2G34330, AT5G61560, AT3G01202, AT3G19430,
AT1G67620, AT4G08691, AT5G14020, AT1G66910, PIRL1, AT5G55610, AT2G20835, TT2, WNK2, AT2G29150, TSD2, RGF7, AT3G10250, MKK2, AT3G57480, AT3G25510, HYD1, ATSYTF, VPS45, CLPP5, AT1G26773, AT5G35526, AT1G25460, AT5G64710, SEN2,
AT1G17600, AT2G31990, SUT2, Cand6, IPK1, AT1G51850, EMB3147, AT1G60420, AT2G45620, AT1G76120, AT3G09480, AT1G17010, AT5G51410, GSL09, OCT2, RHF1A, AT3G55646, AT1G12030, AT2G08986, AT1G28250, AT5G28630, AT4G33910, AT2G41640, AT4G20930, AT2G24620,
IOS1, LYK5, AT3G17410, ckl4, AT1G16930, AT4G01890, AT4G34280, AT4G03460, AT1G26470, AT1G35625, AT2G43590, LigB, EXO70H2, AT4G11000, PUB23, AT5G18590, AT2G35910, AT4G13500, AT5G16470, TSBtype2, AT3G09430, AT1G23720, AT1G48070, RHC1A, AT3G54780,
CID5, AT5G63040, AT5G48770, PAKRP1, AT4G31360, AT5G06330, CYP82C4, VSP1, ATL15, AT3G18930, PWP2, SNAP33, AT1G16260, MYB1, AT3G47000, CAD9, AT1G11320, AT3G13030, PSF1, RPL4, AT2G47690, AT3G63380, AT3G13500, AT3G19615, AT5G50880,
AT1G15885, CYP71B17, CYP81D7, PPC4, AT4G20080, TPR1, AT3G15200, ACT11, SUMO3, AT1G13680, AT1G67050, AT1G21000, AT3G44060, AT5G27495, AT1G56540, STP1, AT1G72060, DCP5, WRKY53, AT3G60700, AT1G30780, AT5G44550, AT5G01110, AT5G27490, emb2739,
VRN5, AT5G44400, AT4G31650, OFP8, UXS6, AT1G10180, AT4G11270, UREG, AT1G05450, FRK1, NUDX27, AT1G20770, AT3G45440, AT5G54170, CRCK3, AT3G45390, AT5G06120, EXO70C2, DREB2C, AT5G41660, 2A6, AT4G18501, APM1, AT5G41860, AT2G28990,
AT3G21650, AT1G70209, AT1G52720, LEA14, AT5G40540, AT4G23915, AZG2, AT2G33960, AT1G69520, AT5G37480, AT3G61840, RPT2b, CYP71B2, SCPL15, AT3G55677, MYB19, emb1027, PHT4;6, AT1G61100, ZAT11, AT5G05190, CLE17, AT4G19460, AT1G51790, TTL4,
NRPB10, AT2G01300, SCRL21, AT3G21470, AT5G66790, GAMMA-H2AX, AT3G15710, EXO70F1, SDR5, DOF4.7, ATOBGM, AT1G49850, TTL3, RKP, AT1G30630, AT1G30060, SOFL1, NEK4, PSAD-2, PUB12, PHS1, PEX19-1, AT4G31760, SULTR3;2, AT2G35208,
AT1G02620, CCOAMT, CNBT1, AT4G16141, AT5G44910, AT1G20040, PUM13, AT4G19370, AGL95, AT4G33540, AT3G27090, AT3G57790, AT1G53330, AT5G44090, AT4G17020, MLO14, AT2G31130, AT5G10890, AT1G13000, AT5G27010, HAC4, AT2G30740, AT2G02060, AT1G26650, PIRL2,
AT3G04220, GAD4, HO4, I-2, AT5G59500, AT5G67410, CYSC1, CPK6, PHT4;3, DAR6, AT2G24693, RK3, ATR1, AT3G63450, AT1G19380, AT5G18160, AT5G67010, AT4G19970, CIPK21, AT5G47600, IPK2a, AT1G69980, AT1G58420, AT3G60370, AT2G47200,
PIRL6, SAG21, AT1G74300, MAP65-2, AT2G35540, ECA2, AT5G11220, MEE39, AT1G29730, AT5G23903, D-CDES, TPPC, CARB, AT1G48970, AT5G18360, AT5G39770, SQD2, PFD6, AT2G33940, AT4G11690, AT4G38545, AT1G02410, AT1G74640, AT2G42780, SULTR1;1,
AT5G63340, AT1G74770, AT3G60770, FUS3, AT1G65481, AT3G20220, AT4G39230, AT3G01820, AT3G28950, AT1G62320, PUM23, pEARLI4, AT3G13594, AT5G48540, CYP705A22, AT5G01732, AT2G33900, AT5G10340, AT2G42360, AT3G18790, AT3G46990, AT1G12760, HAE, AT4G32360, AT1G54240,
AT2G04070, SMZ, AT5G17110, B73, AT1G53163, AT1G34470, AT3G15930, CYP705A6, AT1G11572, AT3G03500, AT1G24485, GSO1, AT4G22850, AT5G51680, AT5G08520, AT3G58193, JAZ1, AT3G51057, LCR39, EDA18, AT1G55535, AT5G52140, AT1G07473, AT5G39990, AT3G59830,
TT12, MLO12, AT1G02405, AT3G26240, AT1G77655, AT2G21230, AT3G01740, MGT5, AT4G01245, PDE334, ACA2, AT3G58300, MYB80, NPR4, AT2G30060, SPL1, YUC8, AT4G18460, AT4G02250, AT3G53235, AT3G49610, AT4G23520, AT5G39000, PPD5, AT3G13227,
SWEET2, CDI, AT3G15550, AT2G37820, AT1G27695, AT2G35680, AT4G22285, AT1G26410, AT4G22030, AT1G60970, AT5G41100, AT4G21720, RHL2, AT4G21580, ATG2, VCL1, SCPL19, HAT3, AT5G40590, AT2G21520, PP2C5, MIR778, AT4G09420, MEK1, AT4G08990,
AT5G19221, CYP705A9, AT4G28380, AT3G47830, SRS2, AT3G49410, AT4G14165, AT2G44390, AT3G08920, AT5G01750, AT5G08450, AT5G42440, AT5G54855, RLP15, AT5G45410, AT3G48080, UVH3, PDS3, AT1G05700, AT4G17940, OVA5, AT5G40090, ROPGEF6, AT1G11920, AT2G20760,
GB1, CXE13, DUR3, AT2G34930, NAXT1, GS2, AT5G47300, AT5G03360, AT2G47820, AT5G41740, AT1G06135, AT4G25020, AT5G59540, AT4G21140, AT5G10660, AT2G40020, AT1G66830, AT5G06490, AT1G74448, HAG2, AGD1, AT1G10385, HB4, AT5G59410, AT3G22530,
AT1G28720, TI1, AT5G55560, MYB61, AT5G65166, AT5G08310, RLP5, AT4G14905, AT1G28815, ILA, AT4G32000, AT1G74750, AT4G26770, AT3G15548, AT1G71691, IPP2, HXK2, MS2, AT1G35365, WRKY50, AT5G23900, MAPKKK13, AT1G64385, AT1G29180, CHX18,
RLP9, emb1967, AT4G28703, AT1G65690, AT3G04854, EDA11, AT1G28900, POD1, MYB4, AT1G26640, CYP81D8, SUVR1, AT3G20380, AT2G17043, CHX20, AT3G09010, PLL3, SK13, AT1G07728, MVD1, AT2G30650, AT1G11040, NIP6;1, AT1G58055, SPL12,
AT1G19240, AT5G25860, AT2G16595, AT2G02550, AT4G23330, SP1L4, AT1G51370, WRKY47, AT4G09775, AT1G73740, AT3G29034, CFM2, AT5G25050, AT3G22250, OTP86, AT4G01960, AT5G28660, AT3G58480, AT3G60850, AT3G47550, AT3G01720, MES13, LPPepsilon1, AT5G17570, NIP2;1,
AT1G10850, AT2G15830, HB25, WRKY42, SPPL4, AT5G66490, AT3G17920, AT1G09195, AT5G38905, AT2G40205, MPK17, AT5G52815, MAPKKK5, AT3G09060, AT4G03440, AT5G64180, MAP65-4, EMB2766, EHD2, AT1G20515, AT3G45080, AT1G07476, CNX5, AT5G18210, AT1G51823,
OCT6, AT4G12870, VPS26A, CEF, CW9, HCF107, SLAH2, Kin3, AT3G32047, MYB6, AT3G56060, XRCC4, PP2-B5, AT4G03290, ASB1, MYB102, AT3G44700, DDI1, RAC6, LCV1, AT5G62930, AT3G16560, AT5G25422, AAC2, AT3G43250,
AT2G47380, BET9, RAP2.7, AT3G17850, AT5G11225, NUC-L2, AT2G18110, TT8, AT4G23490, AT4G08850, AT4G32870, AT1G77525, AT5G60720, AT5G07135, AT3G13610, AT2G03810, AT2G33350, AT3G42550, ORP1A, AT2G20562, ALF5, AT4G14815, AT1G64910, AUG1, AT3G51360,
SERK5, FRU, AT4G10730, bZIP2, AT3G14140, AT1G24440, HR4, AT1G74370, AT5G03380, AT5G55440, AT3G48220, AT3G57700, AT2G19010, AT3G48570, AT1G56500, CAM3, RK1, AT1G21550, CRK34, AT4G20100, AT1G35340, AT3G54680, AT5G07330, HPT1, AT5G56452,
AT5G23970, LPPepsilon2, AT1G28910, AT1G52900, AT4G34380, mtHsc70-1, UGT76C2, AT1G79130, AT3G02070, AT4G03020, GPCR, PP2-A8, AT4G11390, scpl29, AT1G77770, AT1G08350, AT3G47543, NIP5;1, AT2G47890, AT1G65845, AT4G13540, AT5G22890, AT5G10400, AT5G40680, AT5G63085,
SYTD, AT1G68872, PPI2, AT5G39090, GFAT, IRT1, AT4G16650, AT3G26440, AT4G27657, AT3G54190, UGT84B1, AT3G47670, AT2G40920, AT5G10880, SMC6A, AT2G24170, AT5G19750, AT4G39830, PAP9, NDL2, AT2G23520, AT5G01890, AT2G28450, AT2G32110, CHX9,
RKD4, KUP7, YUC9, AT3G58370, AT3G16175, AT4G30490, HCF153, AT3G29785, CGL1, GER2, AT4G39952, AT3G04732, Nek7, AT4G24780, AT2G01740, TBL30, AT2G45730, AT5G53742, AT2G01560, EMB3127, GLR2.5, AT3G51530, AT3G16565, AT2G33140, AT5G19300,
AT4G21240, AT2G41550, AT2G32030, ARC3, AT3G44400, GPAT1, AT5G38910, CAM2, HXK3, AT4G23440, AT5G16880, AT3G54200, BIO1, Fh5, AT1G80520, AT3G13880, AT3G23390, AT1G05370, AT5G01670, AT1G17640, AT5G40860, TCP20, WOX14, AT3G58200, AT3G58310,
AT1G70420, AT4G13180, AT2G31335, AT4G19220, PRA1.G2, AT5G49680, LOG4, AT2G07240, AT3G62780, AT5G25930, PBCP, AT4G11393, AT4G15270, AT5G45240, AMT1;1, AT1G10000, AT5G39020, AT1G06330, AT5G64590, TOP3A, AT5G52530, AT5G37980, AT1G01670, AT2G28970, AT4G31460,
ELF4-L4, AT3G62510, AT5G61550, AT3G63070, AT4G22980, PGM, ZIP2, LOL2, AT5G09630, AT2G33890, AT1G24330, AT3G46730, AT1G09410, IAA2, XBAT34, CNGC17, NPY5, AT1G72880, AT2G24600, AMSH1, MIR780, AT5G41290, AT4G20150, ANN5, AT1G50180,
HEXO1, GONST4, AT4G01700, HB24, CM2, CYP705A2, AT3G09750, AT1G58225, AT3G45660, AT1G33475, PHT1;1, AT3G14030, NF-YC8, PME44, AT3G04600, AT3G12040, NAC101, GRP19, MEE16, AT3G10590, ACO2, HLECRK, AT1G32720, AT3G45690, AT3G58940,
AT3G26934, AT1G78560, TRFL6, AT1G80510, CHR17, AT2G46494, TBL27, AT5G41680, AT1G55460, PAP7, CKB3, AT3G22060, SPS1F, AT1G04500, HDK, AT2G42110, NUDX1, AT5G39365, DLAH, AT1G23560, AT5G15880, RKD3, AT4G16195, AT3G43420, AT5G52970,
AT1G15540, EMB3123, AT5G38250, AT1G12451, HB18, AT3G10200, CER2, HCEF1, ULP1A, ACA1, BCA6, AT3G57540, AT5G42420, PIP5K9, AT5G40690, AT3G46110, AT5G06660, AT3G25400, AT3G23320, LOG5, RABA6a, AT1G23510, AT5G44970, AT2G31810, AT5G05400,
AT4G01780, AT5G56075, AT2G17680, UKL2, AT3G22845, AT5G51620, PGR5-LIKE A, AT2G25520, NUDT5, KAT3, CBL7, PCB2, ELF5A-3, AT4G27190, AT2G21550, AT2G44770, AT3G53170, NTMC2T4, PERK9, SYP111, DG1, AT5G05300, FH8, AT5G18500, AT2G44380,
AT2G22160, AT5G55132, AT3G55050, rps15ab, AT2G29065, WRKY8, RAP2.9, AT2G37310, AT1G75710, AT2G33780, LCR38, ALPHA DOX2, AT2G25010, AT5G05230, AT1G01540, AT1G60380, KT1, AT1G03290, MEE38, CYP96A5, CPK31, AT1G52000, LOV1, AT1G14650, AT3G63050,
AT1G45229, INT3, AT1G12990, IIL1, GSA2, AT1G53633, SLK3, ERF2, AAE18, AT2G34315, HAP6, SOBIR1, PHT1;9, CCR1, AT4G03443, AT5G53486, ABCB17, AT1G66090, AT4G38550, ATSAC1B, AT1G28980, CCR2, AT5G47290, AT5G24040, AT5G10605,
CRK23, PGIP1, AT5G52800, PRN, AT3G12100, AT1G15870, FH19, AT4G15053, GRX480, TRFL10, AT2G26370, APL1, AT5G13970, RRS1, AT5G40080, IGMT2, AT3G61763, AT1G27180, AT4G18900, AT5G60530, AT4G24320, AT5G13980, AT5G51380, AT2G27660, AT1G10340,
AT1G28790, PRR7, AT1G59865, AT1G31220, AT5G06540, AT1G52530, OWL1, AT2G18940, RHD3, AGD2, AT3G29075, AT1G59960, AT1G62110, AT4G40020, AT1G20310, AT5G54720, AT2G02730, AGP30, CYP709B3, AT2G31018, LIP1, AT1G30860, IAA30, AT2G42020, AT5G63180,
AT1G34570, PUP18, AT5G63168, AT1G21730, AT3G04721, AT5G41140, AT1G43680, AT4G23720, AT1G06923, IRE1A, AT5G65500, AT1G14260, GLR1.3, AT4G16235, AT3G13310, AT4G03360, ATBFRUCT1, AKRP, PROPEP1, PP2-A5, AT2G35380, MKK4, AT3G56020, AT4G12010, AT5G15030,
AT5G52965, AT2G37800, nPAP, MIR399a, PUM6, AT4G19520, EDA8, AT1G15800, RFO1, AT3G62120, MIR407, AT3G27400, TOM22-V, NAC052, WRKY27, VSR5, AT1G01660, TIP1, WRKY26, SAP10, TRX-M4, AT5G19390, IDL1, AT5G14030, CLV1,
SOL1, ROPGEF14, AT1G56180, AT3G46340, AT3G50210, PANK2, AT3G13800, AT1G69160, AT1G54450, AT4G27620, NPR1, AT1G76600, NAC044, ABCG42, ACX5, AT1G68940, AT4G13330, AT1G77122, AT4G33560, AT3G19790, AT1G19410, AT1G63230, AT1G64840, CAMS1, AT3G48209,
AT1G18850, BIA1, ARSK1, PDIL1-2, AT4G14805, AT1G51860, WRKY35, UGT85A2, AT2G45434, CYCB1;5, AT1G08360, AT3G20360, BME3, AT5G57040, AT4G25580, AT4G28706, SCN1, AT1G33230, AT4G07820, AT4G13110, AT1G11490, GCS1, EDA39, TET13, LCR47,
AT3G03670, AT3G22030, PPC1, AT4G00905, AT3G03272, MIR860, VIP5, AT2G23700, AT4G38350, AT3G18640, AT2G30220, AT5G04730, ERO2, AT2G30985, AT1G64380, AT4G26055, AT1G28870, AT3G21781, AT3G10430, AT3G42970, LEA, AT3G21351, AT4G19985, CYP705A27, AT2G33850,
ARFD1A, AT1G63530, NUDX25, PRP40A, SMP1, NGA2, AT5G01710, AT4G17590, MYB10, UCP3, PHO2, AT3G46280, AT4G40065, AT5G62150, AT4G25170, AT3G09410, RPS4, AT4G24300, ACX1, AT3G58610, CRR4, AT1G80450, AT5G50840, AT1G77810, AT5G23490,
AT5G10310, AT2G17740, OGG1, RTL2, AT4G34880, AT1G08670, AT3G46600, AT5G59260, NPC1, MPK3, AT1G25682, PSD1, PLC1, PRL, EPC1, ABCB24, AT3G01830, AT5G64830, AT3G09490, FBH1, AT5G57500, AT1G23840, ENODL5, CRK14, AT1G28800,
AT1G65907, AT1G15670, AT2G02960, AT5G62260, AT5G60000, AT3G03000, AT5G24240, AT4G03260, AT3G61770, AT2G37780, AT5G44568, GH9B17, AT1G23120, AT3G21352, AT5G60390, FRD3, CAX4, MC2, AT3G59695, AT5G17165, AT1G65486, AT4G02200, AT3G28550, AT2G40113, AT3G28480,
AT3G52070, ARF3, SDH1-2, AT2G27320, CYP71B7, AT1G72125, AT2G27390, AT5G06125, AT1G30990, AT4G33760, AT1G02030, AT1G34050, GLR2.1, CYSB, SAUR63, AT1G67930, AT1G12380, GLIP5, AT3G02320, AT4G09120, AT3G10720, AT1G22810, AT5G46070, AGL66, AT5G16070,
AT2G39415, AT1G28390, AT1G15030, AT4G31860, AT1G30720, CRL2, NAC020, TOP1BETA, AT2G45406, AT5G07150, AT5G06480, AT3G50860, AT4G16530, AT1G69900, AT1G15810, APRL5, AT1G78780, AT1G29179, AT1G65900, DL1B, ATMND1, AT1G44020, AT3G47110, AT5G63900, AT2G17036,
AT2G21160, AT3G08910, AT5G12340, AT1G27890, CYP59, GSTU22, CIPK13, ABCC12, AT1G14970, AT1G63580, AT4G16050, AT4G02210, UGT76B1, AT5G58660, AT1G53325, SIEL, DFR, LAC10, ABCB4, AT3G19660, AT1G70185, RTFL22, AT3G12950, AT2G39170, AT3G06220,
AT1G33600, AT5G65980, AT5G38270, PLDGAMMA3, PE11, BPS3, AT4G31930, AT1G30730, AT5G24610, FQR1, AT5G27020, AT2G42770, AT3G24610, AT4G09360, AT3G03280, GTR2, AT1G34360, AT4G32970, ERO1, MYA1, AT1G10050, RANBP1, AT1G22403, EDA21, AT1G51645,
MIR870, EXLA3, AAO3, WRKY22, INT4, J3, CYP78A8, CYCD2;1, AT1G57700, AT4G01860, AT1G63750, AT3G49370, AT1G08210, AT2G22795, RALFL27, GH9B16, AT1G44160, AT5G16140, PDX2, AT3G56410, AT1G55365, URE, AT5G60250, MPI7, AT4G34630,
AT5G50890, AT3G51440, CK1, AT4G32765, AT2G06025, AT4G33620, PAP1, XT2, AT4G07940, AT5G53110, AT2G23450, AT4G09780, LCR60, AT1G05085, CYP72A8, AT3G13226, AT5G36925, AT5G13950, RTFL4, AT2G03821, AT1G75920, LUL3, AT4G17700, AT2G30300, AT5G06990,
AT1G63730, AT5G46960, EXPB1, UF3GT, AT1G74280, LCR12, TAF4B, AT1G57620, AT5G47730, AT4G22840, AT3G08600, AT2G35260, AT5G16800, UMAMIT37, UCL1, AT2G46915, AT2G15170, AT1G54355, AT4G11521, SYP131, AT3G20460, PTAC3, ZIP5, AT5G07360, UBP20,
AT1G74680, WAKL4, DL1C, AT5G60750, CAF1b, YLS8, AT3G26950, AT1G26380, AT4G22630, AT1G07160, UBC33, BSL1, AT4G36210, LUH, AT5G53050, AT1G27820, AT5G55600, LCR21, AT3G55410, AT3G21620, AT1G28850, AT1G78190, SZF1, AT3G04545, AT5G12120,
APTX, IWS1, AT3G58720, AT5G16230, CHX6A, MIR157c, EDA3, AT2G15780, AT2G32520, AT2G44580, PYRB, AT2G39980, AT1G04420, AT1G28690, BPEp, AT3G58950, AT1G72860, AT2G33950, YSL4, AMT1;3, NP1, EMB2744, AT1G73655, AT5G11130, AT3G61035,
AT1G17230, UGT71D1, AT1G44740, AT5G55060, AT3G62280, AT5G40348, AT1G34320, AT1G04645, CHX27, AT1G74780, PTAC15, AT4G00350, AT1G26100, AT2G23200, AT4G01180, PSK1, AT5G54860, G3Pp3, THO7, AT1G61400, AT2G33793, AT3G48710, AT2G35658, AT2G16870, BPM5,
CCP3, AT4G38480, AT1G66440, PLIM2b, AT2G14635, AT1G49790, AT5G02815, BAK1, ESP, SAE2, DHAR3, CERK1, AT5G42740, AT5G66270, AT5G63200, AT5G66590, AT5G41720, RLP4, EMB2656, AT3G01961, AT1G07175, AT5G05060, AT3G48440, AT5G54620, AT5G54850,
ROPGEF1, AT5G53990, AT4G01270, GA2OX4, STN7, AT3G48400, CYP705A12, AT1G55430, CRK31, AT3G62330, AT5G12300, AT3G19360, PR4, HAOX1, PUP14, AT1G47497, GCL2, CPC, AT3G56840, AT3G51540, PUP7, AT2G37975, AT4G22650, AT3G12150, AT3G59052,
AT2G26380, LOG3, AT3G60090, AT1G50820, AT2G14692, AT1G58060, HA7, ERCC1, AT5G51730, AT5G25040, AT2G19210, NRPB12, TSPO, AT3G49130, PP2-A3, AT2G15670, SAG20, AT4G33590, AT1G48220, AT3G59780, AT1G21380, AT4G33100, AT2G39960, MIR168b, PHT1;3,
AT2G36410, AT5G59270, AT5G10410, RALFL22, AT2G18690, AT5G45060, AT3G11640, AT4G27840, AT2G31862, AT1G11540, AT1G12010, AT3G61800, AT1G16225, AT5G46325, AT5G47860, MIM, DWF4, AT5G06740, PUP19, AT1G52200, AT3G17140, SLP2, GSR2, HEMA2, AT4G08555,
AAP8, AT1G67540, CYP82C3, CR4, AT1G18390, AT1G76780, SCRL9, AT4G01380, AT1G51820, AT4G14390, AT2G45500, GRF7, RTFL11, AT5G46950, AT1G28950, AT5G43175, AT3G45638, AT1G33840, AT3G27910, AT1G51805, AT4G27640, AT4G23740, AT3G52610, AT2G43780, AT1G55980,
AT2G32295, AT4G25740, AT3G03160, AT3G62735, AT2G34350, HXK1, HR3, AT1G31090, AT2G38255, PER64, AT5G65220, AT3G14470, AT4G11355, AT2G41020, ACS5, AT3G22430, AT5G22540, AT2G32415, CRK10, AT1G69790, AT1G45246, WAVH2, AT1G28930, SCE1, AT2G19060,
AT4G34180, AT5G22560, YDA, AT1G03660, SAUR21, NAC094, AGL44, PSK3, AT2G23321, AT2G43760, emb1381, AT5G41300, SRFR1, EPF1, AT4G16190, EP1, AT5G48440, AT4G22310, AT1G02610, AT3G27845, AT4G34960, AT5G36930, AGL91, AT3G24360, TRX5,
AT2G36255, AT2G22880, CWINV2, ERF14, AT5G57230, AT1G26690, AT1G72290, NDT1, AT3G12977, PBL1, SIG2, CAD1, AAE7, ROPGEF4, AT5G43960, AT5G25530, AT1G23205, ALPHA-VPE, AT1G58070, AT5G38210, AT1G64330, AT5G14980, NGA1, GSTT3, AT5G05365,
AT1G51890, BZIP17, AT2G23820, AT4G16563, AT5G40100, AT2G01480, CYP705A25, AT4G08370, PSKR1, AT1G61270, SDHAF2, CPI1, AT4G12850, ASG7, AT3G06142, AT4G35360, AT5G10690, AT4G16630, AT3G51340, AT2G04090, AT3G51450, PLDBETA1, CCR4, CAT2, AT3G59800,
RLP22, AT1G07170, BSK7, AKR4C10, LCR29, AT5G25770, AT1G47400, AT5G45760, GLB1, AT1G55690, PDIL1-3, AT1G10040, NAK, AT1G76350, AT1G53370, CLT1, AT4G08360, VAMP725, AT1G73875, AT5G47940, AT4G24265, IRX1, AT3G47380, UMAMIT15, AT4G03565,
AT1G53710, ABCB11, AT5G63080, IRX15-L, AT1G70970, AT1G67635, AT1G28630, AT5G11500, AT2G33847, SCRL12, AT3G02840, AT5G45660, AT5G44380, AT3G04330, TTA1, AT1G66530, AT4G23895, AT4G37700, AT1G74790, AT3G60790, CYP81D5, AT1G59970, ECHIA, CAX5, AT4G33985,
AT1G15530, SNRK2.7, RLP46, AT3G58196, AT3G52520, AT2G35790, AT1G14455, ZAC, CYP86A2, AT1G57906, BGAL17, AT1G45240, AT5G11325, ENT1, GSTU28, AT2G12290, AT3G17225, VTE1, AT4G34480, CKX4, CER7, ICK3, AT1G13380, RBL6, MEA,
AT3G23690, AT4G11680, MIR169e, AT1G19210, AT2G17760, AT1G27330, AT3G27150, AT5G10560, BFT, AT3G09925, CHI, AT4G30150, AT4G11930, AT3G27325, BSU1, AT2G36440, AT4G33080, WAKL5, AT4G20160, AT3G59570, AT2G28770, AT2G43620, AT3G48205, AT1G23330, AT1G80530,
TAG1, THH1, AT3G12900, AT3G46190, EDA36, WRKY30, AT4G16500, RFC3, AT4G22305, CYCD3;3, Tudor1, WRKY7, AT1G59570, AT1G03370, AT3G15518, AT3G45180, CYP705A28, AT3G58770, ADR1, AT5G28823, PYL3, AT1G76070, RTL1, SNOR37-2, XEG113,
NRPB3, AT5G54062, GLOX1, AT1G66780, MIR399f, AT5G19230, ERF9, AT3G19010, TGH, LIL3:1, CRK2, AGL81, AT1G12160, MGH3, AT1G13485, ABCG41, SCAR4, AT2G32220, AT1G14990, RIN3, NCS1, U2.2, AT1G68400, FLS4, AT4G23515,
TRX2, PAP6, AT4G11940, AT1G33880, AT1G17450, AT1G15890, AT5G62420, AT2G44400, TIF3H1, RHS19, AT4G09130, AT5G59650, AT2G21840, DRD1, PEN2, CP1, AT5G28310, AT5G51030, AT4G23470, AT2G42060, AT2G16594, ATHM2, ARI16, CEN2, AT5G61470,
HAC5, AT2G21850, AT2G28460, AT1G14020, AT4G35070, IAA14, UVR8, AT4G38820, AT2G05755, AT1G25390, AT5G07940, LARP6a, AT5G54780, AT2G14690, AT1G08340, XGD1, AT2G04740, AT1G48080, AT4G14370, PUB22, AT3G22800, AT2G32350, APY1, STT3A, AT2G13665,
AT5G42330, AT5G48175, AT5G48780, AT3G27640, AT4G20920, AT1G49390, AT3G54740, P4H5, AT2G33910, IQD24, MOT1, AT5G15265, PDE337, AT5G19210, CRK5, NAC032, MYB108, AT3G02430, AT5G59790, GH9B1, AT1G17160, CYP96A15, AT3G03150, CBL6, AT3G24518,
AT2G39518, GOS11, AT2G33970, AT1G09600, AT5G66390, WAG1, VDAC3, PLC9, GPAT9, AT2G44600, AT1G75510, ETG1, AT5G37210, AT5G38610, AT1G54880, AT4G31210, RIN13, CYP718, AT5G64540, AT5G25970, AT3G62850, AT1G74360, MYB120, CYP81K1, AT1G33930,
AT1G69550, AT2G35250, HEMG2, AT1G13480, CRK29, AT2G22030, AT1G67270, AT1G75163, AT1G28375, LPA1, AT4G24310, AT5G25450, AT5G64850, DEL3, TTR1, AT1G60783, AT5G14210, RECA2, AT4G29260, AT1G49030, AT3G28630, AT1G75900, AT4G14385, AT3G11825, AT1G03740,
CSN5A, AT1G73970, AT2G47550, AT3G30390, AT5G20045, AT2G28570, TFL1, RLP13, RABA1e, AT5G51400, GSTU3, AT1G54700, AT5G65490, ZIP8, AT5G07770, AT1G59910, AT1G23100, ABCC11, AT2G36885, AT3G05730, ILR2, ABCG40, AT4G27852, VTC5, AT2G33435,
AT1G45244, VIK, RABA6b, AT1G11050, AT5G53030, MPK2, AT1G27020, ADF2, AT5G24250, EXO70H7, AT2G46735, AT2G46535, AT2G39530, AT2G28620, HBP5, AT1G48640, UBP1B, PRP4, AT4G33820, AGL97, PSY1, UGT88A1, AT2G05752, SEC, AT2G07180,
AT1G53625, G6PD4, AT4G27740, AT1G27690, SKS6, HDG1, AT3G12502, PI4K GAMMA 1, AT1G17860, AT2G43690, AT1G28860, AT3G18580, SD1-29, AT5G57535, AT5G32450, AT1G28840, AT5G67490, AT2G30560, RAD51, AT5G51590, DRIP1, CBP60G, AT5G54760, AT2G40995, AT1G56380,
GLP5, AT5G44585, AGC2-1, RPL24A, UPS1, CSLA02, AT1G79570, AT5G60320, PEN3, RPL12-C, PP2-B14, MES14, MYB3R-3, GRP14, AT3G58520, AT5G46510, BGLU46, AT1G24320, AT4G31200, AT5G10130, AT5G06190, AT5G25870, PC-MYB1, AT4G17280, AT2G41810,
AT4G24160, AGD13, SWI3C, AT4G20820, RPT6A, AT1G36060, LECRKA4.1, AT1G26771, CHX16, AT5G54370, AT1G45231, AT5G52820, AT5G03370, DABB1, MSRB2, AT4G00200, AT4G05310, AT5G41280, AT4G13130, AT4G14819, AT1G14688, MRPL11, COBL7, EER4, AT2G43630,
LRL2, ILL3, AT4G34420, AT5G64100, AT5G17262, AT1G51240, MIR426, AT3G46170, GGPS4, AT3G02010, AT3G15430, AT5G51180, SIGA, AT4G19925, CYP705A8, KAC1, AT3G10290, AT5G38340, AT2G25310, AT3G13662, AT1G71910, AT3G60238, UVH1, FAMT, AT3G61300,
AT1G68110, AT1G10745, AT5G66240, NPL41, AT4G28150, ALAAT2, FCLY, AT4G31000, LDOX, AT1G59740, AT5G44600, AAP6, EDS5, hemb2, CSLB01, AT5G44575, CDC45, AT3G27420, AT1G53120, RLP32, SLY2, AT1G21370, EMB1290, UCC2, HSL1,
RLP52, AT5G60615, AT5G55100, PROT2, AT5G01712, OFP17, GMD1, AT1G63740, AT5G15260, AT1G29160, ATHAL3B, LAC17, AT4G17215, AT1G07485, AT5G52810, AT5G49525, PLL4, AT1G45236, WOL, AT3G22410, PDV2, AT5G43520, PUP12, LYM2, AT4G37180,
AT1G32950, AT1G33970, HLL, ABCI12, AT3G02315, AT5G42010, AT4G36660, AT1G64680, AT5G20050, AT2G04115, AT3G17070, AT2G41750, AT1G01100, MTP11, AT5G47740, AT1G19390, RIN4, NYE1, AT4G35987, emb2746, AT5G38440, DL1, STOP1, AT5G21090, AT5G20060,
CYP705A13, AT3G23175, AT2G26360, AT1G61460, GLR3.3, CYP76C7, AT3G48240, SCRL19, AT5G59170, AT5G51160, LOH1, WOX4, AT1G71080, AT1G49900, DAF1, DCL1, CRK26, AT1G20640, AT5G18630, AT5G57400, AT4G15740, AT1G71070, MIR773a, AT4G03480, SAUL1,
AT1G28920, AT5G02050, UGT84A1, ARR6, P4H2, AT1G14450, PHT3;1, AT-HF, AT2G38870, AT5G04830, AT3G25960, AT3G06750, AT3G14740, AT1G19860, PUB14, AT4G24090, AT2G29995, AT1G04501, WRKY58, AT1G69450, AT5G39370, AT3G19800, AT2G21480, AT3G48420, AT4G12090,
AT5G06560, AT1G11500, AT3G31051, NUDT20, AT5G43100, AT3G15357, AT2G44360, MIR829, AT4G40011, AT4G00005, LPAT4, GTR1, RABA5a, AT5G19172, AT1G68470, AT2G45670, AT3G06880, CaS, AT1G30700, TMKL1, LCR37, AT5G17680, AT3G45420, AT4G39235, AT3G10300,
AT1G69660, AT3G48237, AT1G74440, CYP71B34, AT2G22650, CRK24, CDPK19, AT2G01023, AT1G71730, AT2G40010, AT1G74840, AT4G11790, CCoAOMT1, IKU2, mtACP2, VMA10, CASP4, AT1G22200, PnsL2, AT5G59700, AT3G18450, AT4G37100, AT5G44470, AGO4, HSFA8,
EMB3137, AT3G58600, AT3G09330, UBP11, AT5G25260, AT1G71200, AT1G19880, AT4G11900, MAPKKK14, AT3G12650, sks4, AT5G24940, AT1G28990, AT5G67630, AT2G16530, ATR2, CYP71B26, RABA1b, AT3G26910, AT1G33610, IRX14-L, AT5G16170, ABCB12, FUT4, PP2-A7,
BGLU7, GATA3, SPT42, TGA6, AT5G18661, AT2G18162, G18F, HRS1, AT2G43720, AT1G51620, AT4G23610, MYB2, AT4G25390, AT5G02670, UXS3, GSA1, CSLA14, AT5G48500, AT5G53910, AT4G14810, AT5G41850, AT1G53635, AT2G45920, LYK4, AT2G02610,
AT4G09630, AT3G60200, AT1G74270, OPCL1, AT1G26200, AT3G63360, AT3G47090, AT3G22510, AT5G11940, AT3G11385, ENGase85A, AT1G78530, LCR63, AOC3, ISU1, WRKY25, MTM2, NDF5, AT5G48430, AT2G05140, AT3G61560, SEP1, AT1G28890, AT5G47070, AT3G57020,
RL5, RPA, AT3G48180, PROPEP3, NF-YB13, AT4G22230, AT3G13335, AT2G47210, WRKY29, OFP4, AIR12, RLP38, VAP27-1, MIR166e, AT4G22620, AT1G02590, AT2G20453, NAC102, AT3G19630, AT2G15220, AT5G11620, ERF53, GER1, GH3.9, AT1G28830,
SUB1, PER4, AT2G39210, AT3G54520, AT3G27930, AT3G20610, AT5G47980, AT1G09645, MAP1B, AT2G44370, GAUT6, HIK, CYP96A13, GSTU10, AT1G33710, CPT, AT5G46780, AT1G11930, SDR3, AT4G26380, AT2G30840, AT1G02360, WRKY9, AT5G45000, HB17,
AT2G28270, PH1, CHX26, AT3G05700, AT2G39540, AT2G41178, AT5G07650, AT3G21340, AT3G47100, AT2G36690, AT1G58050, AT4G16400, PDE149, AT1G30757, AT5G44375, AT1G55450, WAVE5, LQY1, PHF1, AT1G28810, AT1G28970, AT3G44718, AT1G28740, HINT4, AT2G04860,
AT5G55131, AT4G16355, ATPQ, AT1G14390, AT5G28931, AT3G19663, AT1G48200, AT1G45015, AT1G16670, AT1G45238, AT3G24190, XLG2, UGT84A2, AT4G27270, CYP704A2, AT5G14050, AT3G62200, AT2G32600, CYP721A1, AT4G20000, scpl26, AT5G39430, AT2G04680, AT3G56750, AT3G01730,
AT4G01335, PLL5, AT1G23830, ABCG28, AT3G57960, AT5G57820, AT2G29790, FEY, AT1G77530, NF-YB12, AT5G56960, AT2G34000, AT4G36945, AT5G14700, MMD1, AT4G02410, AT4G20770, AT3G09680, AT4G32060, RGLG2, AT5G43570, AT1G13310, AT5G40855, AT5G23989, AT5G64120,
SYP42, AT1G23710, AT3G62988, CYP705A33, AT1G34750, AT4G13760, AT1G49870, PAT1, HSP17.6A, AT5G03390, AT1G63522, SGT1A, AT1G12150, AT2G30850, SS2, HB-7, AT2G29600, AT5G53940, ACLA-3, ZIGA4, MYB16, AT4G22640, AT4G37550, CYP705A20, AT1G69050,
NVL, AT4G16840, AT1G45242, AT3G20430, AT3G16552, AT5G11970, UGT84A4, AT1G31175, AT5G01130, LCR48, AT1G60830, AT1G30910, AT3G52060, AT3G54750, AT4G33060, AGP11, CNGC8, AT5G13940, AT3G19370, AT3G58470, AT1G22570, EDL3, AT5G67411, MORF4, AT3G19690,
AT1G75460, AT5G22270, GH9B6, AT5G51300, AT4G17998, AT3G16300, AT1G67310, RPS2, AT3G27416, AT5G64190, PSD2, PHT1;2, NIT3, AT5G44065, ZWI, AT1G50740, WRKY15, AT2G24735, AT4G15563, AT3G20640, MTHFR1, ABCG19, PYD2, AT1G70810, ABCG30,
CRK11, AT5G55055, AT1G57720, AT3G17490, AT1G13010, DEG10, AT3G59470, LUT2, AT4G35540, AT5G11830, AT5G44990, RAP2.10, AT5G13890, ATB' GAMMA, PDE312, AT4G23860, AT5G51800, AT5G37450, AT5G11080, AT4G33830, AT4G19865, EMB2785, AT3G56830, AT5G59330, AT2G27310,
MIR173, AT1G21520, NIP4;2, AT5G66860, AT5G22920, AT1G61420, ACA7, AXR4, PIP5K3, PLL2, AT3G51330, NS1, MYB23, AT2G18420, AT1G05575, LACS3, AT3G50845, HMT-1, OASA2, AT5G22545, DMT2, PEPKR1, AT1G23440, AT2G41950, ELF4,
AT3G63270, AT1G48330, AT1G62250, AT1G52780, HVA22G, PAB2, AT2G32170, AT3G33187, AT2G40520, AT4G34270, AT5G05040, AT2G01021, CYP81K2, AT4G14615, NIP3;1, AT5G15000
